# DPS complex

Organism: Candidozyma auris
Source: Gene Ontology annotations
Aspect: cellular component
Evidence codes: IEA electronic annotation

A protein serine/threonine phosphatase complex that in S. pombe consists of the proteins Dis2, Ppn1, and Swd22.

Genes annotated directly (1):
- GLC7 (type 1 serine/threonine-protein phosphatase catalytic subunit GLC7): part of, IEA

Identifier: GO:1990567
Parent terms: is a protein serine/threonine phosphatase complex
